Organism: Homo sapiens
Source: miEAA, NPInter mature

microRNAs (19):
hsa-miR-2276-3p, hsa-miR-382-3p, hsa-miR-4288, hsa-miR-4465, hsa-miR-548m, hsa-miR-1297, hsa-miR-26b-3p, hsa-miR-632, hsa-miR-3139, hsa-miR-365a-3p, hsa-miR-3174, hsa-miR-654-3p, hsa-miR-26a-2-3p, hsa-miR-365b-3p, hsa-miR-144-3p, hsa-miR-199a-3p, hsa-miR-298, hsa-miR-199b-3p, hsa-miR-550a-5p

microRNA set: PTCHD1
